Organism: Schizosaccharomyces pombe
Source: Gene Ontology annotations
Aspect: molecular function
Evidence codes: EXP inferred from experiment; IBA biological aspect of ancestor; IDA direct assay

Genes annotated directly (11):
- pdc1 (protein pdc1): enables, IDA (part of P-body assembly) PMID:24862735; IBA
- mal3 (microtubule-binding protein Mal3): enables, EXP PMID:36536175
- seb1 (poly(A)site selection protein Seb1): enables, EXP PMID:39520300
- edc3 (mRNA-decapping enhancer Edc3): enables, IDA (part of P-body assembly) PMID:24862735; IBA
- rhn1 (RNA polymerase II transcription termination factor): enables, EXP PMID:39520300
- mid1 (anillin-related medial ring protein Mid1): enables, IDA PMID:31243991
- rrp14 (ribosome biogenesis protein Rrp14-N): enables, IBA
- rrp1402 (ribosome biogenesis protein Rrp14-C): enables, IBA
- fus1 (formin Fus1): enables, EXP PMID:36202103
- bqt4 (integral nuclear inner membrane protein Bqt4): enables, IDA PMID:38825008
- ani1 (FKBP-type peptidyl-prolyl cis-trans isomerase): enables, EXP PMID:36423630

GO term: molecular condensate scaffold activity
Binding and bringing together two or more macromolecules in contact, permitting those molecules to organize as a molecular condensate.
Identifier: GO:0140693
Synonyms: phase separation nucleation activity; phase separation nucleator activity
Parent terms: is a protein-macromolecule adaptor activity
